Gene list: MP_PRENATAL_LETHALITY_COMPLETE_PENETRANCE
Species: Mus musculus
Database: MSigDB 2026.2.Mm, Mammalian Phenotype Ontology
Description: death of all organisms of a given genotype in a population between fertilization and birth (Mus: approximately E18.5)
Exact source: MP:0011091

Members (1813):
Pabir1, S1pr4, Ubtf, Rac1, Wls, Scfd1, Smarcb1, Lats2, Osbp, Ercc2, Alas2, Cep164, Amdhd2, Nsun4, Vrtn, Gm20517, Epcam, Med1, Wdr25, Chrd, Wbp11, Prdm15, Bysl, Dgcr8, Pkm,
Rtel1, Hlx, Pdss2, Abcb10, Xist, Huwe1, Hspd1, Rad17, Lin52, Wdr35, Etv6, Prag1, Gata6, Srsf1, Uqcr10, Cxadr, Atp6v0a1, Hes1, Tubg1, Tada3, Vps53, Ift140, Il11ra1, Atp6v1f, Kctd10,
Xrn1, Hcn4, Trmt5, Alas1, Aasdhppt, Wdr77, Sec31a, Katna1, Pop4, Ppp2ca, Hsbp1, Smarca5, Smarcc1, Kat2a, Banf1, Tonsl, Dync2i2, Hoxa13, Echs1, Rpl10a, Hand2, Mphosph8, Mcl1, Ttk, Lin9,
Lefty2, Terf1, Gins1, Ercc3, Spty2d1, Slc2a1, Dnajb6, Dll4, Pgam1, Bltp2, Xrcc2, Ilk, Foxd3, Ap1m1, Sox2, Dlc1, Ift172, Kif3a, Metap2, Acly, Cnot3, Gss, Mesp2, Lhx3, Phox2b,
Sox9, Eny2, Bag1, Gnb1, Rpl27a, Kars1, Srcap, Xbp1, Rest, Tsc2, Htt, Usp7, Dctn1, Pibf1, Rmi1, Eipr1, Twnk, Cnot4, Ddx10, Vps25, Fasn, Tacc3, Bap1, Sbds, Mybl2,
Xrcc1, Mdfi, Ltbp2, Iws1, Wee1, Prorp, Mesp1, Rprd2, Rdh10, Aip, Strn3, Amn, Ccna2, Dhx29, Cdk8, Thoc6, Odc1, Rybp, Syf2, Mrps18c, Pou5f1, Bcl9l, Ctcf, Mecr, Tyrp1,
Actr3, Epas1, Polr2j, Trp53bp2, Smc2, Top1, Ankrd11, Plod3, Chek1, Ift88, Gm49984, Nsf, Snip1, Dbi, Ppp3r1, Rps24, Ugdh, Afg2b, Numa1, Osr1, Metrn, Ddx59, Ppil1, Thap11, Ttbk2,
Lhx1, Lsm4, G6pdx, Vps4b, Usp17lc, Mcrs1, Knl1, Fdft1, Ppp1r3c, Egfr, Foxo1, Atp5f1d, Dnaja3, Amd1, Hsp90b1, Specc1l, Cimap3, Sdhd, Cdc40, Mtap, Magoh, Dad1, Ankrd17, Ythdc1, Crb2,
Lias, Skic3, Kmt2d, Pip5k1c, Glg1, Supt4a, Tshz2, Hk2, Myo18a, Tal1, Zfr, Aars1, Uchl5, Akap13, Nus1, Atpaf2, Thbd, Shox2, Nup93, Eomes, Dync2li1, Mpi, Fau, Dnm2, Atp6ap1,
Greb1l, Dnmt1, Shc1, Ndc80, Fkrp, Mcm6, Pkp2, Pomt2, Sart1, Caml, Nr6a1, B4galt5, Tkt, Dock1, Kif11, Fkbpl, Kit, Ranbp2, Notch2, Macf1, Polr2m, Wdr48, Hic1, Dohh, Commd9,
Wdr1, Spring1, Csk, Rack1, Ubap1, Dicer1, Daxx, Itgb1, Kif20b, Htr2b, Pik3c2a, Nars2, Exoc2, Pdgfra, Mcm7, Smarca4, Map3k3, Fbn1, S100a8, Gmeb2, Flii, Dhcr24, Dnajc2, Eif5a, Stt3b,
Pinlyp, Rae1, Ikbkb, Serpind1, Grb2, Cript, Smad4, Glmn, Dcp1a, Ncapd3, Xiap, Rpl22l1, Firrm, Copa, Hdhd2, Cdh2, Nodal, Surf4, Wdr24, G2e3, Ptprj, Pdpk1, Hmox1, Rbm15, Ei24,
Stxbp3, Nat10, Tgs1, Drap1, Diaph3, Idh3a, Lemd2, Lmo4, Rbx1, Pcyt2, Heatr5b, Nup54, Tbx6, Ctnna1, Actl6a, Mvk, Map2k4, Fars2, Sox17, Mob4, Nhlrc2, Ikbkg, Supv3l1, Coq6, Eif3f,
Fgf4, Top3a, Prpf3, Mst1r, Taf5, Mrpl22, Hinfp, Orc1, Psmc3, Tmem100, Mettl3, Dot1l, Eloa, Exosc1, Pphln1, Fntb, Itsn1, Cttn, Ctnnb1, Fhod3, Ern1, Gars1, Gdf3, Mcm3ap, Dcaf1,
Atp2c1, Ramac, Ncoa6, Mcm3, Pitrm1, Cacnb2, Xrcc3, Gak, Sall1, Mgst1, Stx4a, Acvr1b, Sav1, Mir137, Cdan1, Alg5, Uxs1, Uba3, Poglut1, Cand1, Spint1, Pi4ka, Rab14, Piga, Yy1,
Ino80, Tardbp, Glul, Bub1, Apex1, Pitpnb, Dis3, Znhit3, Thoc1, Pex14, Lemd3, Tead4, Tex10, Nr4a3, Dsp, Dock4, Hmgcr, Tjp2, Cenpu, Ptma, Mycn, Hand1, Gnas, Sos1, Zfpm2,
Adar, Incenp, Notch1, Lsm2, Dnmt3l, Tcf7l1, Ect2, Hhex, Cep120, Taok3, Ctnnbl1, Rbm19, Gm3867, Smg6, Pik3ca, Fbl, Sufu, Adamts9, Dnm1l, Acad9, Runx1, Dtymk, Braf, Chordc1, Orc2,
Cdk12, Peg10, Zfp281, Erbb2, Snrnp40, Mbd3, Txnrd1, Pcsk5, Toe1, Copb2, Ak2, Ccdc86, Plaa, Gga2, Pigl, Pcbp1, Srf, Dusp9, Hic2, Wtap, Sf3b1, Spi1, Dsc3, Ddx21, Clp1,
Snai1, Ncstn, Pknox1, Letm1, Bloc1s1, Klf1, Etv2, Dync1h1, Itga4, Cenpo, Ppp1r8, Nusap1, Psen1, Ptpn11, Erbb3, Slc39a4, Arpc3, Bmp4, Mau2, Stxbp5, Setd1a, Col3a1, Senp6, Exoc4, Fignl1,
Ascl2, Shoc2, Ago2, Pkd1, Mcm10, Gng5, Capn5, Gins4, Ddx3x, Mpc2, Sec63, Clns1a, Dcp2, Ubr4, Eif3b, Lmx1a, Fbxo5, Dbh, Vps41, Oxsr1, Cpap, Ipo9, Rrn3, Foxa2, Ppp2r1a,
Ppp6c, Prickle1, Vhl, Taf1b, Fbxw7, Flt4, Uqcrc1, Egln1, Plcb3, Tmx2, Usp5, Elp2, Cul5, Pitx2, Prpf4b, Cdc37, 4933427D14Rik, Cse1l, Kmt5a, Yap1, Cdca8, Casp8, Hnf1b, Atp6v0c, Mlst8,
Rpsa, Fbxl19, Map4k4, Msgn1, Dhodh, Uba5, Cop1, Lamb1, Bmpr1a, Unc45b, Brf1, Cox15, Ints6, Zfp568, Pdcd7, Adgrg6, Nifk, Ndufa9, Cradd, Dhx30, Immt, Tsc1, Tmem41b, Ppm1b, Etv5,
Psmc4, Lcor, Ddc, Adm, Stk11, Cdc73, Gmnn, Arap3, Kcnh2, Kat8, Gm42742, Hgs, Chm, Pmm2, Atrx, Drosha, Tpk1, Ganab, Kitl, Thoc5, Actb, Mtx1, Supt6, Trip12, Nfe2l1,
Lrpprc, Chchd3, Fitm2, Cops8, Glrx3, Srsf7, Nrp1, Setd2, Chmp5, Eif4g2, Gmppb, Get3, Timeless, Fzr1, Grhl2, Exosc2, Mnat1, Hsp90ab1, Setdb1, Usp37, Cul1, Ccnk, Epb41l5, Rictor, Nup62,
Wtip, Dap3, Cdc7, Eno1, Chka, Sox18, Dut, Ubp1, Hnrnpl, Gfm1, Casc3, Smlr1, Mgat1, H2-Oa, Polr3a, Smg5, Icmt, Ednrb, Upf2, Prdm6, Hyou1, Hba-x, Tgfbr1, Polr2b, 2700049A03Rik,
Zfp553, Taf4, Elf5, Gna13, Barx1, Casp8ap2, Elac2, Gemin2, Nars1, Tsix, Gtpbp4, Atp7a, Chd7, Myo18b, Aurka, Mapk7, Atm, Arpc1a, Gjc1, Palb2, Map1b, Parn, Cenpe, Stx3, Dph1,
Lmo2, Tmed2, Esrrb, Pgm1, a, Mtpap, Tenm4, Strip1, Dnajc17, Tti1, Hdac7, Vps33b, Gli2, Slc2a3, Cyp26a1, Trrap, Col5a2, Seh1l, Dnajc13, Ttc1, Fgfr2, Gata2, Zfp462, Tpm2, Asah1,
Snrnp200, Sptssa, Myc, Sqle, Tek, Rad9a, Dna2, Col5a1, Kdm6a, Epor, Erg, Adam10, Noc3l, Ptcd1, Ldha, Rapgef2, Smo, Rfx1, Ipo7, Bud23, Cdk7, Tead1, Matr3, Rad51d, Myh7,
Rere, Slc30a9, Slc25a19, Rtf2, Snx13, Fzd5, Sin3a, Serpinb5, Jak2, A1cf, Txnrd2, Rad9b, Dmxl1, Eif5b, Colgalt1, Mrc1, Borcs6, Hus1, Ccdc59, Spint2, Th, T, Ap2s1, Hsd17b12, Morc2a,
Psmd4, Tmem107, Pcna, Hnrnpu, Zfp110, Pogz, Ric8a, Tbcb, Fth1, Vcl, Ldb1, Ipmk, Eif4e, Vcp, Pdia3, Polg2, Dusp7, Strn, Dsg2, Mrpl44, Nup155, Kdr, Rtn4, Gt(ROSA)26Sor, Nlk,
Eif2s1, Ndufa11, Plpp3, Srsf3, Msl1, Mllt1, Tgds, Rpa1, Unc5b, Dnajc24, Map2k1, Tfam, Mapk14, Pigk, Ptch1, Apc, Polr1d, Wrap53, Pgap2, Rnf2, Hnrnpc, Slc6a9, Ep400, Slc27a4, Med24,
Vmp1, Tomm20, Trp53, Pinx1, Capn2, Srebf2, Racgap1, Arrdc3, Evx1, Taf12, Tjp1, Hdac3, Mterf3, Ltv1, Ptbp1, Enpp2, Cep20, Taf1d, Septin11, Marchf5, Twist1, Aifm1, Arc, Hmcn1, Pmpcb,
Lamtor1, Fech, Mrpl41, Ddx20, Ovol2, Ppp4c, Jun, 2310011J03Rik, Map2k7, Mcm4, Rraga, Atp2a2, Kif16b, Trim59, Uros, Hspa5, Adgrl2, Cct7, Atxn10, Fh1, Prkcsh, Flt1, Dennd1a, Pfas, Kcna1,
2310057M21Rik, Pold3, Cpt1a, Rnaseh2c, Rragc, Npat, Sap130, Cct8, Mdh1, Kcnn2, Wdr4, Rnf20, Gemin6, Riok1, Chp1, Csnk1a1, Itga5, Mtfmt, Clpx, Rbm24, Pten, Xab2, Prpf31, Jarid2, Atad5,
Parg, Angpt1, Washc4, S1pr1, Ext1, Parp2, Pfdn2, Anapc2, Sephs1, Ggn, Gjb2, Rbbp4, Strap, Cenpa, Pik3r1, Otulin, Clcc1, Lig4, Tsen54, Nrg1, Efl1, Sec24c, Cct2, Telo2, Rb1,
Mdm2, Crkl, Vps35l, Abce1, Numb, Fendrr, Wdr83, Usp39, Stip1, Capns1, Gjb3, Coq3, Tctn3, Mixl1, Rbm14, Cdh1, Ptpmt1, Aplp2, Arhgap21, Lipt1, Max, Atp6v1h, Cdk1, Mroh2b, Cbfb,
Bmp2, Ddx11, Mapkap1, Usb1, Wdr55, Acvr1, Pdha1, Sting1, Traf7, Nepro, Nup205, Pole, Mastl, Traip, Pip4p1, Fen1, Map2k5, Furin, Ciao3, Vangl2, Klf2, P4ha1, Appl2, Arf4, Kpnb1,
Thoc3, Mtor, Taf13, Gli3, Haus4, Ruvbl2, Rasa3, Prdm1, Ippk, Timm22, Fbxw11, Ift52, Flna, Syvn1, Nasp, Tbp, Ctdnep1, F3, Rnf111, Ell, Ccdc93, Pla2g3, Nsrp1, Trnau1ap, B3galnt1,
Abi1, Cmtr1, Rbm39, Kat14, Mapk1, Zfx, Brca2, Fmnl1, Ap2m1, Klf6, Gcn1, Rapgef1, Gm22317, Cnbp, Resp18, Usp16, Ndufa5, Asf1a, Cflar, Slc25a26, Sart3, Cox17, Oca2, Rad51, Secisbp2,
Arnt, Vps45, Sprtn, Elovl4, Rps19, Txn1, Ncam1, Srsf2, Ebp, Endog, Pum1, Tbx5, Wasf2, Zmiz1, Pdcd10, Alg3, Ryr2, Cxxc1, Kdm1a, Commd1, Nmnat1, Bcar1, Clspn, Men1, Tmem14c,
Nup214, Zfp830, Aldh1a2, Pot1a, Myl7, Foxf1, B3gnt5, Prpf19, Slc25a32, Dhps, Cul3, Bub1b, Gnb1l, Orai1, Rreb1, Nop53, Ly6a, Tmed10, Dpy30, Ehmt1, Fgfr1, Gfer, Rbbp6, Smc6, Axin1,
Hmbs, Ncapg2, Trim33, Dbr1, Mepce, Pdcd2, Cdin1, Qki, Ipo11, Prmt1, Nr5a2, Lama1, Pfkfb3, Senp1, Sptlc2, Trit1, Dmxl2, Nle1, Dcaf13, Kmt2b, Mars2, Gabpb1, Syna, E4f1, Usp8,
Clptm1, Hdac1, Jph2, Kctd5, Ets2, Trim28, Hlcs, Hhat, Acvrl1, Calcr, Dis3l, Anxa7, Shoc1, Atp2b1, Ttyh1, Cert1, Tyr, Hand2os1, Gnl3, Trmu, Acd, Tpm1, Cpt1b, Chd4, Trpm7,
Col4a1, Rasa1, Nfya, Ezh2, Klf5, Gbf1, Vcam1, Nsd1, Polr3g, N6amt1, Gpi1, Tasor, Dnaaf5, Ddx24, Fktn, C2cd3, Phb2, Dpagt1, Nf1, Pparg, Ptpn12, Obsl1, Urm1, Tomm70a, Pigq,
Alx4, Nsun3, Scn5a, Pak4, Cabin1, Fgfr3, Brd2, Brk1, Rnpc3, Socs3, Ddb1, Bcor, Slc19a1, Rptor, Cyc1, Rad51b, Sepsecs, Hbs1l, Zfp597, Wasl, Rbbp8, Gpr107, Mbd4, Pno1, Pax6,
Smad5, Dph3, Lims1, Btf3, Derl1, Fdx1, Ift122, Rasip1, Sbno1, Dll1, Suds3, Esco2, Dyrk1a, Apob, Psmc1, Isca1, Ppard, Rps27, Dars1, Wapl, Cyfip1, Mthfd1, Arid2, Slc3a2, Arglu1,
Ubr3, Smad2, Smyd1, Myh10, Cdc20, Mab21l2, Taf8, Nbn, Ctdp1, Denr, Elp1, Psmg1, Fxn, Fam210a, Gabpa, Smad1, Gucy1b1, Zpr1, Zic2, Zfp24, Erbb4, Tubb2b, Ttn, Ess2, Rgs14,
Cdnf, Arpp19, Aatf, Sgcd, Coq7, Wnt7b, Mrps25, Puf60, Jag1, Exoc1, Cycs, Slc52a2, Dhx37, Arhgef7, Tpm3, Pkd2, Tgfbr2, Traf2, Ints15, Cubn, Brpf1, Pcsk1, Dctn6, Dync2h1, Efemp2,
Becn1, Cdh5, Herc2, Traf3ip1, Thra, Polr1a, Folr1, Bard1, Tet1, Pgm3, Skil, Cops3, Sp2, Prim1, Col1a1, Tlx2, Tecr, Ctnnal1, Usp36, Ube2m, Rpl3, U2af2, Ddx19b, Ramp2, Has2,
Fn1, Birc5, Eif2s2, Rad51c, H2az1, Mtmr9, Ankmy2, Mre11a, Mtx2, Chd1, Fadd, Tmem70, Ahctf1, Gabrg2, Zfhx3, Bmpr2, Rspo3, Rabl3, Ube2n, Yme1l1, Brca1, Trp63, Chd8, Ska2, Creld1,
Arid3b, Ssb, Ptprb, Iscu, Dhx8, Cyp17a1, Pax3, Zfp335, Cluap1, Rad54l2, Tfap2b, Brd4, Frs2, Rnf31, Tars1, Nr2f2, Zfp217, Smndc1, Pik3r4, Rmrp, Tab2, Arf1, Bicral, Ift46, Plrg1,
Wnt3a, Dido1, Cripto, Haus6, Uba1, Rab6a, Csnk2b, Meis1, Foxh1, Sacm1l, Rrm1, Mthfd1l, Ddx46, Cerkl, Nubpl, Taf1c, Flcn, Slc8a1, Procr, Kat7, Nop2, Opa1, Smim26, Kdm8, Dmbt1,
Ints11, Pes1, Ndufs8, Dhx9, Mib1, Nampt, Rpl38, Pofut2, Pelo, Ncaph, Ncor2, Cyp51, Prkar1a, Tbcc, Mecom, Ints1, Sf1, Ctps1, Mbip, Grk2, Raf1, Porcn, Psmd7, Aars2, Tnrc6a,
Mov10, Ccm2, Ccnb1, Sf3b4, Smarcd3, Tdg, Pfn1, Cul4b, Isl1, Vav1, Nmt1, Mybbp1a, Tnnt2, Bcs1l, Gnpnat1, Pold2, Upf3a, Ccdc134, Vps54, Ckap5, Smc3, Nsl1, Romo1, Sec61g, Tmem258,
Ubiad1, Uba6, Lrp1, Eng, Vps39, Eftud2, Rint1, Vps13d, Prkra, Ndel1, Nkx2-5, Zfpm1, Smn1, Tfb1m, Dync2i1, Tbx4, Wnk1, Psmd11, Dab2, Blm, Urod, Ptk2, Kif5b, Snap23, Gata3,
Tbc1d24, Tbx3, Surf1, Exosc7, Urb1, Pomt1, Kras, Mga, Thoc7, B4gat1, Tra2b, Lrp1b, Kansl1, Eif3e, Gata1, Timm23, Chchd4, Gpatch8, Nanog, Dynlrb1, Mef2c, Dhx36, Zbtb17, Got2, Hira,
Ash2l, Met, Polr1b, Akirin2, Sdhb, Faf1, Slc34a2, Vps35, C1qbp, Plcg1, Ptpn23, Anln, Bmp5, E2f3, Ssbp3, Pard3, Gpx4, Mterf4, Pkn2, C1galt1c1, Naf1, Tmem30a, Plxnb2, Bcas3, Eif6,
Inpp5k, Ppp1r35, Ecsit, Ss18, Med12, Rheb, Lamc1, Sptlc1, Prkci, Washc5, Nedd4, Napa, Cog1, Tsg101, Ajuba, Cplane1, Plk4, Fermt2, Sox10, Stil, Sars1, Recql4, Arfgef2, Pold1, Cdc42,
Dnmt3b, Fkbp8, Chmp4b, Fgd5, Nf2, Wt1, Mmachc, Ddi2, Suz12, Ndufa13, Gclc, Slc25a37, Fli1, Rnaseh2b, Qrich1, Srrt, Tbcd, Ndufb8, Slc20a1, Mthfs, Washc1, Hacd2, Rttn, Kdm2a, Fgf8,
Ppp1r10, Setd5, Afdn, Spout1, Cdx2, Zfp148, Lmbrd1, Ak6, Rps12, Odf2, Ykt6, Ebna1bp2, Gspt1, Fgf13, Dolk, Tut1, Plod2, Wdr19, Gtf2i, Sptb, Emg1, Cdk11b, Nrf1, Utp3, Slc25a17,
Rif1, Srd5a3, Uso1, Nsdhl, Mbtps1, Rab1a, Vegfa, Topbp1, Zfp407, P3h2, Mtbp, Sass6, Rfk, Csde1, Mcm2, Mtch2, Arl13b, Hif1a, Nfat5, Myocd, Myh9, Cpvl, Kif3b, Ephb4, Pofut1,
Ugcg, Arid1a, Pcid2, Plk1, Yeats4, Pnp, Tfrc, Ttc4, Hsd17b7, Smg1, Zfat, Skap2, Ehmt2, Pisd, Taf7, Fancl, Fam20b, Sec23a, Gpr161, Rpain, Fdxr, Phb1, Aebp2, Por, Mtr,
Tgfbrap1, Utp4, Aph1a, Tanc2, Hnf4a, Fbxl5, Zbtb24, Cops2, Mad1l1, Bub3, Kmt2a, Rad50, Impdh2, Thap1, Pik3c3, Tbx20, Ccnf, Dmap1, Gch1, Ddx18, Snapc2, Ehbp1, Tubgcp4, Ddx42, Uxt,
Ruvbl1, Dapk3, Ufl1, Ube2i, Usp22, Speg, Rhbdf1, Tbc1d14, Myh6, Adnp, Sec24d, Mettl16, Tubgcp2, Cacna1c, Shb, Ddx6, Mad2l1, Map3k20, Atr, Vps52, Cops6, Fosl1, Gtf2ird1, Nphp3, Actr8,
Cpox, Rbpj, Gatad2a, Fgf10, Cd2bp2, Cfl1, Slc30a1, Ccbe1, Gata4, Ext2, Npm1, Gcm1, Atoh8, Rps20, Naxd, Zfp622, Pprc1, Tfap2c, Tial1, Ep300, Crebbp, Mgrn1, Nup133, Ssrp1, Ddah1,
Stat3, Tedc2, Ncdn, Gdi2, Txn2, Reck, Cdc45, Slc40a1, Tle3, Supt16, Rev3l, Rpl24, Tax1bp1, Sdhaf2, Tnf, Pikfyve, Senp2, Zwint, Atp1b1, Zic3, Uhrf1, Ermp1, Pgp, Rap1a, Cherp,
Ppp1r12a, Erc1, Nrbp1, Stk39, Espl1, Vezt, Bptf, Cxcl12, Cables2, Set, Ap1g1, Pou2f1, Wdhd1, Wdr3, Gpn1, Map3k7, Rab23, Septin7, Exoc3l4, Pik3cb, Arfrp1, Noa1, Ercc6l, Mrm3, Tfdp1,
Polr2a, Dld, Zfp949, Sema5a, Sumo2, Armh3, Zfp574, Bccip, Rnh1, Orc6, Ybx1, Trub2, Ppox, Ccnt2, Upf1, Hspb7, Med21, Nckap1, Isy1, Disp1, Dlx3, Tpi1, Tbx2, Snrnp70, Kansl3,
Hspa9, Krit1, Kdm2b, Sall4, Tefm, Sox4, Lamtor2, Srfbp1, Rab10, Elof1, Atad3a, Plec, Pnpla6, Fgf16, Noc4l, Bmp10, Pcyt1a, Mapk8ip1, Rpl5, Nell1, Pnn, Utp25, Sp1, Eif3m, Tbk1,
Ylpm1, Ticrr, Ccnc, Ube3d, Pxn, Mettl14, Serpinh1, Efnb2, Arhgap29, Sco2, Ankfy1, Son, Tmod1, Setd1b, Fastkd5, Septin9, Tinf2, Ncaph2, Mdm4, Grip1, Cops5, Mrps22, Rab11a, Wdr73, Pdcd2l,
Smarce1, Ppp1r2, Slc31a1, Nipbl, Grpel1, Ddrgk1, Ubr5, Mrpl3, Ndrg3, Phgdh, Taf10, Ubb, Pnkp, Polg, Arid4b, Extl3, Tln1, Zmym2, Terf2, Pafah1b1, Cdc25a, Acaca, Rexo2, Ift20, Terf2ip,
Tpx2, Wnt1, Prmt5, Wnt3, Gne, Skic2, Pop5, Rnaseh1, Dhx15, Paxip1, Med28, Kat6b, Gadd45gip1, Dpm1, Otx2, Cenpc1, Use1, Trim71, Spag17, Igf2r, Spen, Med23, Rbl2, Slc7a5, Ddx19a,
Zfp36l1, Ddx47, Vcan, Zc3h4, Dnaaf2, Taf1a, Sec16a, Zeb2, Rnf7, Wdr36, Dtl, Tpt1, C1galt1
